# SM(d18:1/16:0)

Organism: Homo sapiens
Source: Harmonizome dataset HMDB Metabolites of Enzymes
Set type: metabolite
Association: protein-metabolite associations by manual literature curation
Measurement: association by literature curation

Genes (50):
B3GALT5, B3GAT1, B3GNT5, CD1A, CD1B, CD1C, CD1D, CD1E, CPTP, ENPP7, GBA2, GBGT1, GLTP, GLTPD2, GM2A, GPAA1, LBP, NPC2, PIGA, PIGB, PIGC, PIGF, PIGG, PIGH, PIGK,
PIGL, PIGM, PIGN, PIGO, PIGP, PIGQ, PIGS, PIGT, PIGU, PIGV, PIGW, PIGX, PIGY, PIGZ, PLCD3, PLEKHA8, PLEKHA8P1, PSAP, SAMD8, SGMS1, SGMS2, SMPD1, SMPD2, SMPD3, SMPD4

Link: http://www.hmdb.ca/metabolites/HMDB10169
